Relations of Homo sapiens ZC3H6 in MSigDB transcription factor motif sets, through Pathway Commons

ZC3H6 has its expression controlled by BPTF; FOXD1; FOXJ2; LEF1; SRY.